export across plasma membrane
Aspergillus nidulans FGSC A4, Gene Ontology annotations

The directed movement of some substance from inside of a cell, across the plasma membrane and into the extracellular region.

Identifier: GO:0140115
Parent terms: is a transmembrane transport; is a export from cell
Child terms with annotated genes: amino acid export across plasma membrane (1); sodium ion export across plasma membrane (5); potassium ion export across plasma membrane (1); proton export across plasma membrane (7); fluoride export across plasma membrane (1); phosphate ion export across plasma membrane (1); xenobiotic detoxification by transmembrane export across the plasma membrane (2)
Aspect: biological process
Evidence codes: IEA electronic annotation

Genes annotated directly (3):
- ANIA_05656 (MFS transporter): involved in, IEA
- ANIA_07167 (uncharacterized protein): involved in, IEA
- ANIA_10920 (uncharacterized protein): involved in, IEA

Further genes annotated to more specific terms (11):
ANIA_05035, ANIA_04859, ANIA_05187, ANIA_04733, ANIA_07250, ANIA_00318, ANIA_06870, ANIA_04131, ANIA_02132, ANIA_01920, ANIA_00581
